Merkel cell carcinoma
Homo sapiens, Enrichr library DisGeNET

Set type: genes associated with a disease
Resource: https://www.disgenet.org

Genes (111):
- MS4A1 (membrane spanning 4-domains A1)
- KITLG (KIT ligand)
- PIK3CB (phosphatidylinositol-4,5-bisphosphate 3-kinase catalytic subunit beta)
- APC (APC regulator of Wnt signaling pathway)
- ZNF629 (zinc finger protein 629)
- CKAP4 (cytoskeleton associated protein 4)
- MMP10 (matrix metallopeptidase 10)
- ZNF569 (zinc finger protein 569)
- SUB1 (SUB1 regulator of transcription)
- MMP28 (matrix metallopeptidase 28)
- SH3GLB1 (SH3 domain containing GRB2 like, endophilin B1)
- ATOH1 (atonal bHLH transcription factor 1)
- KRT20 (keratin 20)
- MAP2K7 (mitogen-activated protein kinase kinase 7)
- ALK (ALK receptor tyrosine kinase)
- MICA (MHC class I polypeptide-related sequence A)
- CDK2AP2 (cyclin dependent kinase 2 associated protein 2)
- FOXP3 (forkhead box P3)
- AKT1 (AKT serine/threonine kinase 1)
- SGSM3 (small G protein signaling modulator 3)
- MIR203A (microRNA 203a)
- KIT (KIT proto-oncogene, receptor tyrosine kinase)
- POU4F3 (POU class 4 homeobox 3)
- COMMD3-BMI1 (COMMD3-BMI1 readthrough)
- SST (somatostatin)
- ARHGAP24 (Rho GTPase activating protein 24)
- CD274 (CD274 molecule)
- CD68 (CD68 molecule)
- MCM4 (minichromosome maintenance complex component 4)
- ZNF253 (zinc finger protein 253)
- MCL1 (MCL1 apoptosis regulator, BCL2 family member)
- TSC1 (TSC complex subunit 1)
- PDGFRA (platelet derived growth factor receptor alpha)
- GPC3 (glypican 3)
- MDM2 (MDM2 proto-oncogene)
- RPE65 (retinoid isomerohydrolase RPE65)
- MCM7 (minichromosome maintenance complex component 7)
- CEP20 (centrosomal protein 20)
- MCM6 (minichromosome maintenance complex component 6)
- CCND1 (cyclin D1)
- BIRC5 (baculoviral IAP repeat containing 5)
- BRAF (B-Raf proto-oncogene, serine/threonine kinase)
- BRD4 (bromodomain containing 4)
- LAMTOR2 (late endosomal/lysosomal adaptor, MAPK and MTOR activator 2)
- PIK3CA (phosphatidylinositol-4,5-bisphosphate 3-kinase catalytic subunit alpha)
- TERT (telomerase reverse transcriptase)
- PDGFA (platelet derived growth factor subunit A)
- TP63 (tumor protein p63)
- MRTFA (myocardin related transcription factor A)
- PEBP1 (phosphatidylethanolamine binding protein 1)
- NTRK1 (neurotrophic receptor tyrosine kinase 1)
- SMAD4 (SMAD family member 4)
- CD151 (CD151 molecule (Raph blood group))
- PTPRC (protein tyrosine phosphatase receptor type C)
- PEDS1-UBE2V1 (PEDS1-UBE2V1 readthrough)
- PHB2 (prohibitin 2)
- MIR375 (microRNA 375)
- ZNF436 (zinc finger protein 436)
- ERBB2 (erb-b2 receptor tyrosine kinase 2)
- CTNNBL1 (catenin beta like 1)
- POU3F2 (POU class 3 homeobox 2)
- NCAM1 (neural cell adhesion molecule 1)
- FCGR3A (Fc gamma receptor IIIa)
- S100A9 (S100 calcium binding protein A9)
- SF3B6 (splicing factor 3b subunit 6)
- PTPRG (protein tyrosine phosphatase receptor type G)
- BCL2 (BCL2 apoptosis regulator)
- EZH2 (enhancer of zeste 2 polycomb repressive complex 2 subunit)
- HSPA8 (heat shock protein family A (Hsp70) member 8)
- PEDS1 (plasmanylethanolamine desaturase 1)
- HLA-C (major histocompatibility complex, class I, C)
- ATN1 (atrophin 1)
- PTEN (phosphatase and tensin homolog)
- RPP14 (ribonuclease P/MRP subunit p14)
- ASCL1 (achaete-scute family bHLH transcription factor 1)
- UVRAG (UV radiation resistance associated)
- CD163 (CD163 molecule)
- PIK3CD (phosphatidylinositol-4,5-bisphosphate 3-kinase catalytic subunit delta)
- PIK3CG (phosphatidylinositol-4,5-bisphosphate 3-kinase catalytic subunit gamma)
- ENO2 (enolase 2)
- FHIT (fragile histidine triad diadenosine triphosphatase)
- EGFR (epidermal growth factor receptor)
- IFNA2 (interferon alpha 2)
- MYC (MYC proto-oncogene, bHLH transcription factor)
- MMP26 (matrix metallopeptidase 26)
- ZNF763 (zinc finger protein 763)
- MCC (MCC regulator of Wnt signaling pathway)
- SELE (selectin E)
- RREB1 (ras responsive element binding protein 1)
- HRAS (HRas proto-oncogene, GTPase)
- ABCB5 (ATP binding cassette subfamily B member 5)
- RB1 (RB transcriptional corepressor 1)
- BAX (BCL2 associated X, apoptosis regulator)
- CDKN2A (cyclin dependent kinase inhibitor 2A)
- RASSF1 (Ras association domain family member 1)
- TP53 (tumor protein p53)
- UBE2V1 (ubiquitin conjugating enzyme E2 V1)
- TP73 (tumor protein p73)
- PTPA (protein phosphatase 2 phosphatase activator)
- FCGR3B (Fc gamma receptor IIIb)
- PRUNE2 (prune homolog 2 with BCH domain)
- CD9 (CD9 molecule)
- MYCL (MYCL proto-oncogene, bHLH transcription factor)
- DNER (delta/notch like EGF repeat containing)
- SDHD (succinate dehydrogenase complex subunit D)
- VEGFA (vascular endothelial growth factor A)
- DUSP2 (dual specificity phosphatase 2)
- HSPA4 (heat shock protein family A (Hsp70) member 4)
- MGMT (O-6-methylguanine-DNA methyltransferase)
- PAX5 (paired box 5)
- BMI1 (BMI1 proto-oncogene, polycomb ring finger)
